DEDD2
Homo sapiens, miEAA, NPInter mature

microRNAs (18):
hsa-miR-486-3p, hsa-miR-409-5p, hsa-miR-34a-3p, hsa-miR-4324, hsa-miR-599, hsa-miR-129-1-3p, hsa-miR-129-2-3p, hsa-miR-449b-3p, hsa-miR-761, hsa-miR-449a, hsa-miR-1909-3p, hsa-miR-34c-3p, hsa-miR-1200, hsa-miR-938, hsa-miR-1249-3p, hsa-miR-595, hsa-miR-214-3p, hsa-miR-1915-3p
